microRNA set: endoplasmic reticulum exit site
Species: Mus musculus
Database: miEAA, miRPathDB GO Cellular component mature

microRNAs (13):
- mmu-miR-126a-5p
- mmu-miR-1968-5p
- mmu-miR-291a-5p
- mmu-miR-291b-5p
- mmu-miR-3058-5p
- mmu-miR-3074-1-3p
- mmu-miR-328-3p
- mmu-miR-331-3p
- mmu-miR-335-5p
- mmu-miR-409-3p
- mmu-miR-486a-5p
- mmu-miR-486b-5p
- mmu-miR-673-3p
